Compound: SELENIUM
Species: Homo sapiens
Database: DSigDB
Evidence: text mining of abstracts

Genes named with it (124):
- CD8A (CD8 subunit alpha): PMID 20517330, 24518648, 24807686, 24857867, 24218229, 21546427
- CYCS (cytochrome c, somatic): PMID 21887468, 20029917, 23110128, 22197727, 23603105
- OPTN (optineurin): PMID 20407071, 23442931, 22068339, 20431935, 24114344, 23543954
- IL4 (interleukin 4): PMID 24965082, 24218229, 23840145, 24292056, 21775527, 24905385
- HSD17B6 (hydroxysteroid 17-beta dehydrogenase 6): PMID 21970821, 23868263, 23206450, 23466703, 24971995, 24474405
- LRP8 (LDL receptor related protein 8): PMID 23084568, 22640876, 24760755, 20653565, 24532792, 22683052
- IL2 (interleukin 2): PMID 21603863, 23540607, 22402883, 22945771, 24870777, 24807686
- PVALB (parvalbumin): PMID 20491438, 22640876, 21540999, 21598338, 23561125, 19890015
- KRT10 (keratin 10): PMID 21283738, 23953436, 21372135, 24751718, 20643827
- SRM (spermidine synthase): PMID 22018729, 22760433, 22244140, 22007999, 20593404
- AGT (angiotensinogen): PMID 21186397, 24002495, 21629912, 21598338, 22307539, 24976907
- TARBP2 (TARBP2 subunit of RISC loading complex): PMID 23442641, 19897622, 21724938, 20656981, 19897623, 22514269
- ATP8A2 (ATPase phospholipid transporting 8A2): PMID 23531834, 21511415, 23649095, 22641559, 21742063, 20586061
- IL10 (interleukin 10): PMID 23428878, 24626144, 23658361, 23840145, 23543954, 24905385
- MPO (myeloperoxidase): PMID 22642122, 24643367, 21765007, 19756399, 19427178, 22161289
- PCNA (proliferating cell nuclear antigen): PMID 23422538, 23846616, 23219601, 23241220, 21468543
- PPARG (peroxisome proliferator activated receptor gamma): PMID 24986368, 22008306, 21605755, 19811770, 21519842, 19501989
- PRL (prolactin): PMID 23392368, 22079954, 22089659, 24183757, 20943360
- NFKB2 (nuclear factor kappa B subunit 2): PMID 20492335, 20619728, 20510337, 22223226, 20178852
- LDHA (lactate dehydrogenase A): PMID 22443049, 24215996, 23631392, 24183823, 23973552, 21340575
- SRMS (src-related kinase lacking C-terminal regulatory tyrosine and N-terminal myristylation sites): PMID 24488809, 21708100, 21708100, 22045056, 23112913, 21664929
- AURKB (aurora kinase B): PMID 23059005, 23955482, 20164123, 21960664, 21732699, 22425635
- SELENOF (selenoprotein F): PMID 23443677, 20388823, 20424130, 21080100, 22254125, 21768092
- ACSM3 (acyl-CoA synthetase medium chain family member 3): PMID 21976047, 24760755, 21244361, 21585336, 22761431, 23500141
- SOD1 (superoxide dismutase 1): PMID 21787674, 21234431, 23057329, 20652648, 22858602, 21647758
- CD4 (CD4 molecule): PMID 24281460, 21838913, 22652651, 24024019, 22811378, 22713768
- HSD11B1 (hydroxysteroid 11-beta dehydrogenase 1): PMID 21554435, 19906812, 20102763, 22919677, 24442048
- PLXNA3 (plexin A3): PMID 20701283, 20013763, 20609141, 23861340, 23838883, 21295825
- PARP2 (poly(ADP-ribose) polymerase 2): PMID 22542821, 21215776, 22669577, 22179721, 23589036
- GGH (gamma-glutamyl hydrolase): PMID 23708947, 23749092, 21874761, 24183757, 22295841
- IGLL1 (immunoglobulin lambda like polypeptide 1): PMID 23877741, 20558276, 23993536, 21868305, 22086213, 24363240
- SLC7A1 (solute carrier family 7 member 1): PMID 20668403, 19961950, 20668960, 22351106, 22858602, 22754328
- GPX3 (glutathione peroxidase 3): PMID 24163951, 19897622, 20838129, 24341729, 24465457, 22552441
- RNASEH2A (ribonuclease H2 subunit A): PMID 22614712, 22272150, 21035557, 22105228, 22105228
- VTA1 (vesicle trafficking 1): PMID 24163737, 22072582, 20530237, 24395536, 20332323
- RSS: PMID 24488809, 21858002, 21858002, 22045056, 19905883, 19769461
- TNFAIP1 (TNF alpha induced protein 1): PMID 23601384, 21178089, 23261533, 23816141, 24807641, 21991445
- HBB (hemoglobin subunit beta): PMID 24853977, 22056089, 23916765, 24183823, 20030739, 22111819
- IL1B (interleukin 1 beta): PMID 24660015, 20542496, 20110869, 20110869, 24519543
- PI3 (peptidase inhibitor 3): PMID 23206393, 21072338, 22669577, 21367959, 23702330, 20680277
- REXO1L1P (REXO1 like 1, pseudogene): PMID 21787674, 21462234, 21234431, 20933296, 20435274, 21389623
- EGF (epidermal growth factor): PMID 23488942, 22251772, 20070581, 24305301, 21999365, 23432584
- CEACAM1 (CEA cell adhesion molecule 1): PMID 23094197, 20194099, 22904175, 21376552, 20534639, 22890880
- SLC17A5 (solute carrier family 17 member 5): PMID 23537727, 24813451, 20851583, 20122578, 23852297
- CDT1 (chromatin licensing and DNA replication factor 1): PMID 22614712, 21640377, 20584751, 20584751, 20584751, 21762653
- ACHE (acetylcholinesterase (Yt blood group)): PMID 22139607, 24215996, 22959057, 23877622, 21145367, 23973552
- IGFBP1 (insulin like growth factor binding protein 1): PMID 23381681, 20416996, 24152751, 22527168, 22527168, 24531775
- SELENBP1 (selenium binding protein 1): PMID 20615253, 24163737, 19896693, 21143902, 21338716, 23704933
- HMOX1 (heme oxygenase 1): PMID 23049824, 21245271, 21142715, 23603382, 20478284, 24530428
- NSG1 (neuronal vesicle trafficking associated 1): PMID 25084377, 23327547, 21912060, 24918773, 22669577, 19904745
- TP53 (tumor protein p53): PMID 20659492, 25064805, 21912060, 24199489, 24839000, 20428765
- CXCR1 (C-X-C motif chemokine receptor 1): PMID 22374173, 20066239, 22296335, 24747644, 24004243, 24971651
- CSPG4 (chondroitin sulfate proteoglycan 4): PMID 24361887, 19961950, 19961950, 21948612, 22773564, 20653565
- CYGB (cytoglobin): PMID 21795424, 23022272, 21902596, 21424224, 21963595, 23527585
- GPX1 (glutathione peroxidase 1): PMID 20450841, 20458534, 22443071, 24095852, 21421403, 23523235
- KAT5 (lysine acetyltransferase 5): PMID 24920129, 24920129, 23678416, 23678416, 21543280, 23644946
- MAPK8 (mitogen-activated protein kinase 8): PMID 23327547, 20043263, 24626144, 19904745, 23859041
- GCK (glucokinase): PMID 20813394, 20647337, 21990298, 22163893, 20170035, 24909098
- INS (insulin): PMID 23488942, 22950907, 23711172, 23506698, 24305184, 25076706
- IL6 (interleukin 6): PMID 23459983, 23049824, 20334961, 20334961, 23470450, 23219369
- PNPLA3 (patatin like domain 3, 1-acylglycerol-3-phosphate O-acyltransferase): PMID 23028897, 23358371, 23076603, 24149444, 24050159
- SEPHS2 (selenophosphate synthetase 2): PMID 24255816, 21080100, 21080100, 22479358, 23468186, 23603359
- UBL4A (ubiquitin like 4A): PMID 20435274, 20435274, 23623842, 23385851, 24854705, 20814075
- DNMT1 (DNA methyltransferase 1): PMID 24811888, 22923034, 23717604, 22382075, 22382075
- PRDX5 (peroxiredoxin 5): PMID 23530634, 24095766, 20835649, 24422500, 19769465, 21314470
- AKR1B1 (aldo-keto reductase family 1 member B): PMID 23389815, 21640377, 20647336, 20454690, 22022994
- ACE (angiotensin I converting enzyme): PMID 21186397, 22342611, 20561747, 21629912, 21284528, 21810173
- HEBP1 (heme binding protein 1): PMID 20508291, 23301828, 21226930, 22654914, 22758632, 21189866
- ALB (albumin): PMID 21311185, 22372360, 23916765, 25029650, 20098354, 22111819
- LEP (leptin): PMID 23482826, 23880772, 21874761, 24897786, 23358371, 24555483
- PON2 (paraoxonase 2): PMID 22166502, 21822669, 23292318, 22231435, 23385851, 21543280
- TXN (thioredoxin): PMID 21710994, 22391025, 24095766, 23434902, 24422500, 21389620
- XDH (xanthine dehydrogenase): PMID 22577491, 22231435, 21257770, 24976907, 22585387, 24390545
- TRAPPC9 (trafficking protein particle complex subunit 9): PMID 21392894, 23128616, 23616502, 23900006, 24830171, 21856002
- F3 (coagulation factor III, tissue factor): PMID 21868048, 23488942, 22950907, 23711172, 23506698, 24305184
- CP (ceruloplasmin): PMID 22923205, 23966331, 22220593, 23163117, 20809271, 23527585
- BCL2 (BCL2 apoptosis regulator): PMID 21366699, 21912060, 21887468, 23893182, 24839000, 23591959
- ABCA1 (ATP binding cassette subfamily A member 1): PMID 21960664, 24202549, 20043263, 22171558, 22001386, 21395545
- KRT6B (keratin 6B): PMID 21465285, 21869984, 24910908, 19735942, 22875100, 20526953
- KRT7 (keratin 7): PMID 21548091, 19968861, 22487427, 22291978, 20164179, 24854764
- IGHD2-15 (immunoglobulin heavy diversity 2-15): PMID 23916591, 19747065, 23481027, 24854764, 22353746, 23468186
- TRAM1 (translocation associated membrane protein 1): PMID 22166353, 23516596, 22683372, 22683372, 23468186, 23133653
- TNF (tumor necrosis factor): PMID 22821504, 24660015, 24942646, 21062330, 23299384, 23299384
- MSRB1 (methionine sulfoxide reductase B1): PMID 21493887, 23198996, 19769460, 19769460, 21372135, 23867154
- ATP1B1 (ATPase Na+/K+ transporting subunit beta 1): PMID 19914014, 22016385, 19932168, 22921850, 21256831, 24114344
- POLD4 (DNA polymerase delta 4, accessory subunit): PMID 20619728, 21052844, 24202549, 24626144, 22171558, 23838314
- TSC1 (TSC complex subunit 1): PMID 24163737, 20632125, 21653573, 24126054, 22955508, 21158707
- TTR (transthyretin): PMID 23034895, 23245729, 21347869, 20643827, 24314073
- CYP2C8 (cytochrome P450 family 2 subfamily C member 8): PMID 21999365, 22128327, 20043261, 19969354, 21865291, 23644946
- TSHR (thyroid stimulating hormone receptor): PMID 21534176, 20383481, 23786024, 23565365, 22994016
- SECISBP2 (SECIS binding protein 2): PMID 19905883, 19803747, 20083162, 22708491, 24626785, 19769464
- ISYNA1 (inositol-3-phosphate synthase 1): PMID 23440590, 20025056, 24839000, 24318354, 19932168, 21262220
- SETD2 (SET domain containing 2, histone lysine methyltransferase): PMID 22008306, 24874852, 21519842, 23589036, 21500193, 24515947
- ROS1 (ROS proto-oncogene 1, receptor tyrosine kinase): PMID 23638060, 23800743, 20533868, 24200949, 20659492, 23158585
- SELENOS (selenoprotein S): PMID 21445287, 24471570, 23478569, 21052528, 22139612
- PDXP (pyridoxal phosphatase): PMID 24378678, 21943784, 20949433, 22594686, 24338445, 23936512
- ATM (ATM serine/threonine kinase): PMID 21292467, 20157118, 21466817, 21866568, 20709753
- PTGS1 (prostaglandin-endoperoxide synthase 1): PMID 22758632, 22436577, 19904745, 22353746, 21035557
- PRG4 (proteoglycan 4): PMID 23448365, 23274772, 23625367, 20526530, 20526530, 20504030
- HSPA4 (heat shock protein family A (Hsp70) member 4): PMID 22067702, 23222903, 23360166, 20432170, 21703980, 24965082
- GLRX (glutaredoxin): PMID 23226364, 20522499, 20522499, 20522499, 20833709, 20408818
- EMCN (endomucin): PMID 21145219, 23368918, 21647758, 22089659, 21146966
- CBL (Cbl proto-oncogene): PMID 21074432, 20542425, 23478569, 21705299, 24216701, 24854705
- NPHS1 (NPHS1 adhesion molecule, nephrin): PMID 22733648, 24579724, 20302646, 23360449, 20005774
- DIDO1 (death inducer-obliterator 1): PMID 23916591, 23481027, 23468186, 21402715, 24819087
- SLC2A4 (solute carrier family 2 member 4): PMID 23497688, 20030739, 21626780, 22288306, 21608432, 24321065
- MTR (5-methyltetrahydrofolate-homocysteine methyltransferase): PMID 23255426, 24723096, 24943732, 22056124, 22032971, 21834785
- CASP3 (caspase 3): PMID 21145219, 23440590, 24053442, 24487193, 23158585, 22342462
- CBX8 (chromobox 8): PMID 22020772, 21429582, 22137259, 24874852, 20370687, 23589036
- MAPK3 (mitogen-activated protein kinase 3): PMID 21960664, 20043263, 24626144, 22342995, 22705628, 21053344
- VEGFA (vascular endothelial growth factor A): PMID 22640261, 23429470, 23043559, 22284340, 22284340, 19933425
- MMEL1 (membrane metalloendopeptidase like 1): PMID 20360971, 24157689, 24157689, 20181815, 21898179, 24361887
- AMPD3 (adenosine monophosphate deaminase 3): PMID 21666919, 20397215, 21821896, 21206054, 20382987, 24531469
- DECR1 (2,4-dienoyl-CoA reductase 1): PMID 20124718, 20088709, 21670519, 21839146, 23223577, 24872387
- HFE (homeostatic iron regulator): PMID 20718426, 24925727, 22974615, 22318759, 24724937, 24639652
- SELENOW (selenoprotein W): PMID 21863323, 22234495, 21331563, 21837452, 21170571, 20558011
- TG (thyroglobulin): PMID 20526530, 20453397, 24789479, 23155687, 20039895, 24321191
- TYRP1 (tyrosinase related protein 1): PMID 23138596, 23468207, 20487219, 24296135, 22752389
- SERPINB2 (serpin family B member 2): PMID 23219369, 22095442, 19783122, 24149444, 24149444, 23231781
- GDF9 (growth differentiation factor 9): PMID 23422538, 23050662, 23050662, 23241220, 24362491
- CYLD (CYLD lysine 63 deubiquitinase): PMID 23201746, 22956051, 22966578, 21780374, 24005564, 21664643
- NFKB1 (nuclear factor kappa B subunit 1): PMID 23057329, 20492335, 19573959, 20122578, 20178852
- GPX2 (glutathione peroxidase 2): PMID 20828612, 20828612, 22654914, 24854764, 22758632, 21189866
- BTF3P11 (basic transcription factor 3 pseudogene 11): PMID 22773564, 22177986, 22033016, 22399733, 21965219, 21943784
